Procollagen galactosyltransferases (PCGALT)
Drosophila melanogaster, FlyBase gene groups

Identifier: FBgg0001322
Parent terms: subgroup of Galactosyltransferases (GALT)

Members (2):
- CG31915 (uncharacterized protein)
- Plod (procollagen lysyl hydroxylase)
